lethal congenital contracture syndrome 4
Mus musculus, Alliance of Genome Resources disease annotations

A lethal congenital contracture syndrome that has material basis in homozygous mutation in the MYBPC1 gene on chromosome 12q23.

Identifier: DOID:0060654
Synonyms: LCCS4
Parent terms: is a lethal congenital contracture syndrome
Evidence codes: IEA electronic annotation

Associated genes (1):
- Mybpc1 (myosin binding protein C, slow-type): implicated via orthology, IEA based on MYBPC1 (Hsa)
